Disease: posterior fossa ependymoma
Species: Rattus norvegicus
Database: Rat Genome Database disease ontology annotations
Description: A high grade ependymoma that is located within the posterior fossa.
Identifier: DOID:0080889
Parent terms: is a high grade ependymoma
Child terms with annotated genes: posterior fossa group A ependymoma (5); posterior fossa group B ependymoma (1)
Evidence codes: ISO sequence orthology

Genes annotated directly (1):
- Kmt2c (lysine methyltransferase 2C): ISO from ClinVar PMID:27993330

Further genes annotated to more specific terms (6):
Asxl1, Ezhip, Kmt2d, U2af1, Smc1a, Bcor
